# L-cysteine transmembrane transport

Organism: Sus scrofa
Source: Gene Ontology annotations
Aspect: biological process
Evidence codes: IBA biological aspect of ancestor; IEA electronic annotation

The directed movement of L-cysteine across a membrane.

Genes annotated directly (2):
- SLC1A1 (solute carrier family 1 member 1): involved in, IEA
- MFSD12 (major facilitator superfamily domain containing 12): involved in, IBA; IEA

Identifier: GO:1903712
Parent terms: is a L-cysteine transport; is a L-alpha-amino acid transmembrane transport
